Signature: Viral_Lin05_8genes
Species: Homo sapiens
Database: GeneSigDB
Description: Table 1. Differential expression of immunity-related genes in PBMCs of HBV identical twin patients showing fold changes between the HBV immune twin pair. Positive number indicates upregulation  whereas negative number denotes downregulation.
Tissue: Viral
Study organism: Human
Platform: affy_HG-U95A
Source paper: PMID 16437679, Table11

Genes (6):
- CCL27 (C-C motif chemokine ligand 27)
- CCR1 (C-C motif chemokine receptor 1)
- LRP4 (LDL receptor related protein 4)
- IL18RAP (interleukin 18 receptor accessory protein)
- SCARF1 (scavenger receptor class F member 1)
- TNFAIP1 (TNF alpha induced protein 1)
